Gene list: establishment of Golgi localization
Species: Homo sapiens
Database: Harmonizome dataset GO Biological Process Annotations 2025
Description: The directed movement of the Golgi to a specific location. (Gene Ontology, GO_0051683)
Link: http://amigo.geneontology.org/amigo/term/GO:0051683
Set type: biological process
Association: gene-biological process associations from curated gene annotations
Measurement: association by literature curation

Genes (8):
ARHGAP21, CDC42, COPG1, NHERF1, PDCD10, RIPOR1, STK25, YWHAZ
